mitochondrial chromosome
Aspergillus nidulans FGSC A4, Gene Ontology annotations

A chromosome found in the mitochondrion of a eukaryotic cell.

Identifier: GO:0000262
Parent terms: is a chromosome; part of mitochondrial nucleoid
Aspect: cellular component
Evidence codes: IEA electronic annotation

Genes annotated directly (2):
- ANIA_01237 (recombinase RAD51): is active in, IEA
- ANIA_06054 (putative mitochondrial genome maintenance protein Mgm101): located in, IEA
